palmoplantar keratoderma and woolly hair
Homo sapiens, Rat Genome Database disease ontology annotations

A nonepidermolytic palmoplantar keratoderma characterized by striate palmoplantar keratoderma, sparse and woolly hair, leukonychia, and the absence of cardiomyopathy symptoms or findings on echocardiography and electrocardiogram that has material basis in homozygous mutation in the KANK2 gene on chromosome 19p13.2.

Identifier: DOID:0070554
Synonyms: keratoderma with woolly hair type IV; PPKWH; SFWHS; Skin Fragility-Woolly Hair Syndrome; woolly hair-palmoplantar keratoderma syndrome type 4
Parent terms: is a nonepidermolytic palmoplantar keratoderma; is a autosomal recessive disease; is a familial woolly hair syndrome
Child terms with annotated genes: Carvajal syndrome (2)
Evidence codes: IAGP association of genotype and phenotype

Genes annotated directly (3):
- TUFT1 (tuftelin 1): IAGP from ClinVar
- DSP (desmoplakin): IAGP from ClinVar; IAGP from ClinVar PMID:12101406; IAGP from ClinVar PMID:17576681; 10 more
- KANK2 (KN motif and ankyrin repeat domains 2): IAGP from ClinVar; IAGP from OMIM; IAGP from ClinVar PMID:25741868

Further genes annotated to more specific terms (1):
DSP-AS1
